Organism: Homo sapiens
Source: Probes & Drugs

Targets (10):
- DACA: inhibitor; drug target
- DACB: inhibitor; drug target
- DACC: inhibitor; drug target
- FTSI: inhibitor; drug target
- MRCA: inhibitor; drug target
- MRCB: inhibitor; drug target
- MRDA: inhibitor; drug target
- NR1I2 (nuclear receptor subfamily 1 group I member 2): biochemical pActivity 5.81
- PBPA: inhibitor
- PGR (progesterone receptor): biochemical pActivity 5.75

Compound: CEFMENOXIME
